Organism: Homo sapiens
Source: Harmonizome dataset Pathway Commons Protein-Protein Interactions
Set type: interacting protein
Association: protein-protein associations from low-throughput or high-throughput protein-protein interaction data
Measurement: association by data aggregation

Genes (787):
AARS1, ABCE1, ABCF1, ABL1, ACACA, ACAT1, ACLY, ACO2, ACOT13, ACP1, ACSM3, ACTBL2, ACTC1, ACTN4, ACTR2, ACTR3, ADAMTSL4, AFDN, AGFG1, AHNAK, AIMP2, AK2, AKR1C1, AKR7A2, ALDH18A1,
ALDH1B1, ALDOA, ALYREF, ANKHD1, ANKRD17, ANP32B, ANXA1, ANXA2, AP1B1, AP2A1, AP2A2, AP2B1, AP2M1, AP2S1, APOBEC3C, APOE, APRT, ARAP1, ARCN1, ARF1, ARF5, ARF6, ARHGEF1, ARL2, ARPC3,
ARPC4, ASNS, ATAD3A, ATP5F1A, ATP5F1B, ATP5F1C, ATP5ME, ATP5PO, ATP6V1B2, ATXN2L, BAG2, BAG6, BLVRB, BMP2K, BOLA2, BROX, BUB3, BYSL, BZW2, C1QBP, CACYBP, CAD, CAND1, CAP1, CAPN1,
CAPNS1, CAPRIN1, CAPZA1, CAPZB, CBL, CBLB, CBX3, CCAR1, CCT2, CCT3, CCT4, CCT5, CCT6A, CCT7, CCT8, CD2AP, CDK1, CELF2, CFL1, CHCHD3, CHD4, CHMP2A, CHMP4B, CIRBP, CKAP5,
CLIC1, CLIC2, CLIC5, CLNS1A, CLTA, CLTB, CLTC, CNBP, CNN2, CNOT1, COASY, COMT, COPA, COPB1, COPE, COPS4, CORO1B, CORO1C, CPNE1, CPSF6, CPSF7, CRK, CSE1L, CSNK1A1, CSNK1A1L,
CSNK2A1, CSNK2B, CTSD, CTSH, CUL1, CYCS, DAB2, DARS1, DAZAP1, DBN1, DDOST, DDX1, DDX17, DDX18, DDX21, DDX39B, DDX3X, DDX42, DDX47, DDX5, DDX6, DECR1, DHX15, DHX16, DHX30,
DIAPH1, DIMT1, DLD, DNAJB1, DNAJC7, DNM2, DNMT1, DRG1, DYNC1H1, EBNA1BP2, ECPAS, EDC4, EEF1B2, EEF1D, EEF1E1, EEF2, EFTUD2, EHD1, EIF2S1, EIF2S3, EIF3A, EIF3B, EIF3C, EIF3D, EIF3E,
EIF3F, EIF3I, EIF3K, EIF3L, EIF4A1, EIF4A3, EIF4E, EIF4G1, EIF4G2, EIF4H, EIF5, EIF5B, EIF6, ELAVL1, EMD, EMG1, ENO1, EPB41, EPN1, EPRS1, EPS15, EPS15L1, ERLIN1, ERLIN2, ESD,
ESYT1, ESYT2, ETF1, FARSB, FASN, FAU, FBL, FCHO2, FDFT1, FEN1, FERMT3, FKBP4, FLNA, FLNB, FLNC, FLOT1, FLOT2, FN1, FSCN1, FUBP1, FUBP3, FUS, G3BP1, G6PD, GALE,
GALK1, GANAB, GAPDH, GAR1, GART, GDI2, GLRX3, GLUD1, GMPS, GNAI3, GNB1, GNB1L, GOLGA7, GP1BB, GRB2, GSTK1, GSTO1, GSTP1, GTF2B, GTPBP4, H1-4, H1-5, H2AC1, H2AZ2, H2BC11,
H2BC12L, H2BC13, H3-4, H4C6, HADHA, HBA2, HBE1, HBG1, HBG2, HBZ, HDAC1, HEATR1, HIP1, HIP1R, HK2, HMGA1, HMGB1, HMGB2, HNRNPA0, HNRNPA1, HNRNPA2B1, HNRNPA3, HNRNPAB, HNRNPC, HNRNPD,
HNRNPDL, HNRNPF, HNRNPH1, HNRNPH2, HNRNPH3, HNRNPK, HNRNPL, HNRNPM, HNRNPR, HNRNPU, HP1BP3, HSD17B10, HSP90AA1, HSP90AB1, HSPA1B, HSPA5, HSPA8, HSPA9, HSPB1, HSPD1, HSPE1, HSPG2, IARS1, IDI1, IGF2BP1,
IGF2BP2, IGF2BP3, IGF2R, IGHG1, ILF2, ILF3, ILK, IMMT, IMPDH2, INPPL1, IPO4, IPO5, IPO7, IQGAP1, IST1, ITGA4, ITGA5, ITGAV, ITGB1, ITSN1, ITSN2, KANK2, KARS1, KHSRP, KIDINS220,
KIF2C, KPNA2, KPNB1, KRT1, KRT10, KRT16, KRT18, KRT19, KRT2, KRT31, KRT33A, KRT36, KRT5, KRT6A, KRT8, KRT9, LARP1, LARS1, LASP1, LCP1, LDHA, LDHB, LGALS1, LMNA, LMNB1,
LONP1, LRBA, LRPPRC, LRRC59, LSM12, LSM3, LYPLA1, LYPLA2, MACF1, MACROD1, MACROH2A1, MAP4, MAPRE1, MARS1, MATR3, MBNL1, MCCC2, MCM2, MCM3, MCM4, MCM5, MCM6, MCM7, MDH2, MDN1,
MEMO1, MIF, MPP1, MRPL13, MRPL19, MRPL43, MRPS23, MRPS28, MRPS34, MRPS6, MRTO4, MSI2, MSN, MTHFD1, MTREX, MYBBP1A, MYH10, MYH9, MYL12B, MYL4, MYL6, MYO18A, NAA15, NAA38, NACA,
NAPA, NAPG, NARS1, NAT10, NCBP1, NDUFA2, NDUFA5, NDUFA9, NDUFS1, NDUFS3, NDUFV2, NECAP2, NEDD8, NHP2, NONO, NOP58, NPM1, NQO1, NSUN2, NTPCR, NUCLEOLIN, NUDC, NUDT21, NUP155, NUP188,
NUP205, NUP210, NUP214, NUP93, OLA1, PA2G4, PABPC1, PABPC4, PAFAH1B2, PAFAH1B3, PAICS, PARP1, PCBP1, PCBP2, PCM1, PCMT1, PCNA, PDAP1, PDCD10, PDCD5, PDCD6, PDCD6IP, PDHA1, PDHB, PDIA6,
PDLIM5, PELP1, PES1, PFDN2, PFKL, PFKP, PFN1, PGAM5, PGK1, PHB1, PHB2, PHF5A, PHGDH, PI4KA, PICALM, PIK3R1, PIK3R2, PIN1, PKM, PLEC, PMVK, PNP, POLR1C, POLR2C, PPA1,
PPIA, PPID, PPIH, PPIL1, PPP1CA, PPP1CB, PPP2CA, PPP2R1A, PPT1, PRDX1, PRDX2, PRDX3, PRDX6, PRKCB, PRKDC, PRMT1, PRMT5, PRPF19, PRPF3, PRPF4, PRPS2, PRRC2C, PSMA1, PSMA2, PSMA3,
PSMA4, PSMA5, PSMA6, PSMA7, PSMB1, PSMB2, PSMB3, PSMB5, PSMB6, PSMC5, PSMC6, PSMD11, PSMD12, PSMD13, PSMD2, PSMD3, PSMD9, PSME3, PSMG1, PSMG2, PTBP1, PTGES3, PTPN11, PTPN23, PUF60,
PUM1, PYCR1, PYCR2, QARS, QKI, RAB10, RAB11B, RAB35, RAB5C, RAB7A, RAC1, RAC2, RACK1, RAE1, RALY, RAN, RANBP1, RAP1B, RAP2B, RARS1, RAVER1, RBBP4, RBM12, RBM14, RBM3,
RBM4, RBMX, RCC1, RCC2, REPS1, RFC4, RNH1, RPA1, RPA2, RPL10, RPL10A, RPL11, RPL12, RPL13, RPL13A, RPL14, RPL15, RPL17, RPL18, RPL18A, RPL19, RPL21, RPL22, RPL23, RPL23A,
RPL24, RPL26, RPL27A, RPL28, RPL29, RPL3, RPL30, RPL31, RPL35, RPL36, RPL38, RPL4, RPL5, RPL6, RPL7, RPL7A, RPL8, RPLP0, RPLP2, RPN1, RPS10, RPS11, RPS13, RPS14, RPS15,
RPS15A, RPS16, RPS18, RPS19, RPS2, RPS20, RPS21, RPS23, RPS24, RPS25, RPS26, RPS27, RPS28, RPS3, RPS3A, RPS4X, RPS5, RPS6, RPS7, RPS8, RPS9, RPSA, RSL1D1, RSU1, RTCB,
RTRAF, RUVBL2, S100A7, S100A8, SAR1A, SAR1B, SARS1, SART3, SCAP, SCRIB, SDCBP, SDHA, SDHB, SEC22B, SEC23B, SEC24C, SEC31A, SEC61B, SEPTIN11, SEPTIN2, SEPTIN7, SEPTIN9, SET, SF1, SF3A3,
SF3B1, SF3B3, SFPQ, SHC1, SIPA1, SLC25A1, SLC25A5, SLC2A1, SLC3A2, SLIRP, SMAP2, SMARCA5, SMCHD1, SNAP23, SNAP29, SND1, SNRNP200, SNRNP70, SNRPA, SNRPA1, SNRPB, SNRPD1, SNRPD2, SNRPD3, SNRPE,
SNRPF, SNU13, SNX3, SPTBN1, SRI, SRM, SRP14, SRP9, SRSF1, SRSF3, SRSF6, SRSF9, SSB, SSBP1, SSRP1, ST13, STAT5B, STIP1, STMN1, STOM, STRAP, STX4, STXBP3, SUB1, SUPT5H,
SYK, SYNCRIP, SYT1, SYT2, TAGLN2, TALDO1, TARDBP, TARS1, TBC1D15, TCERG1, TCP1, TFAM, TFRC, TGM2, THOC2, TIA1, TIAL1, TK1, TKT, TLN1, TMPO, TNPO1, TOMM34, TOP1, TOP2A,
TOR1A, TPM3, TPR, TRAF2, TRAP1, TRAPPC3, TRIM28, TTC9C, TTLL12, TUBB, TUBB4B, TUBB6, TUFM, TXN, TYMS, U2AF1, U2AF2, UBAP2L, UBASH3B, UBC, UBE2L3, UBE2M, UBE2N, UBE2NL, UBL5,
UBR4, UCK2, UPF1, USP15, USP39, UTP18, VAMP8, VAPA, VARS1, VASP, VCAM1, VCL, VCP, VDAC1, VDAC2, VIM, VPS26A, VPS28, VPS35, VTA1, WDR36, XPO1, XPO5, XRCC5, XRCC6,
YARS1, YBX1, YES1, YTHDF2, YWHAB, YWHAE, YWHAG, YWHAH, YWHAQ, YWHAZ, ZW10, ZYX

Gene set: STON2
stonin 2. This gene encodes a protein which is a membrane protein involved in regulating endocytotic complexes. The protein product is described as one of the clathrin-associated sorting proteins, adaptor molecules which ensure specific proteins are internalized. The encoded protein has also been shown to participate in synaptic vesicle recycling through interaction with synaptotagmin 1 required for neurotransmission. Multiple transcript variants encoding different isoforms have been found for this gene. [provided by RefSeq, Jan 2012] (NCBI Entrez Gene Database, 85439)
Link: http://www.ncbi.nlm.nih.gov/gene/85439
